Transcription factor: KLF3 (KLF transcription factor 3)
Species: Homo sapiens
Database: ChEA3 tissue library, adipose
Content: genes co-expressed with the factor in samples of this tissue

Co-expressed genes (300):
ZNF33A, ITSN2, RNF38, ARID4A, NSD3, YTHDC1, DPP8, OGA, NR2C2, CCDC186, KRIT1, NKTR, CD2AP, SENP6, DDX17, MYSM1, KDM7A, BICRAL, CCNT2, SENP7, RBM26, SMARCA2, SLK, KDM3A, FOXJ3,
PIAS1, DGKE, ZNF326, ZC3H11A, KMT5B, DENND11, MBTD1, WAC, PRP4K, GGNBP2, EPB41L2, RCOR3, SYNJ1, ZDHHC21, LRRC8C, N4BP2L2, RBBP6, ZMYM6, ELF2, RBM25, SP1, ELK4, KBTBD2, RNF180, EFCAB14,
SH3D19, LRCH1, PCMTD1, UACA, PRKCH, CEP57, PELI2, ABLIM1, ST8SIA4, SMC3, RNPC3, KLHL3, MGAT4A, DMTF1, PPM1A, RMND5A, PKN2, DICER1, ZBTB44, CEP126, PREX2, PNISR, TAB2, COL25A1, TCF4,
TACC1, CREBRF, OGT, FIGN, SNX1, STX7, BNIP2, MARF1, SMAD4, ZNF704, PCF11, LUC7L2, ZKSCAN8, CNOT6L, ACBD5, GPR155, HECA, TRMT10B, THUMPD1, SCAF11, AKAP11, ANGEL2, ZNF24, SLAIN2, BCLAF1,
PAFAH1B1, ZNF655, RELCH, ZNF736, ZMAT1, TBC1D15, AGO4, AC013461.1, PRPF38B, ZNF441, CEP120, ZMYND11, MRTFB, GVINP1, ZNF677, ZNF621, FAM117B, MFSD6, PIK3CB, PTPRB, MYO5C, MARCHF6, FLT1, TRIM33, TNRC6A,
YTHDC2, WWP1, SGK3, PECAM1, REV1, CEP112, SHE, PPP4R1L, ZDHHC17, TENM1, CEP68, POLI, PAPOLA, ZNF107, GOLGA4, SESTD1, DNM3, KAT2B, MAP3K2, ARHGAP29, BMPR2, FBXO3, SERINC3, SF3B1, PER3,
NCOA1, WSB1, SPATA13, DSC2, KTN1, CERT1, GPRASP1, PJA2, RNF19A, XRN1, ZFP14, CNTNAP3B, DSG2, ESYT2, TENT2, DOCK9, AGTPBP1, ZNF224, ZNF136, ZNF662, KLF11, AFTPH, DYNC1LI2, GPATCH8, CD46,
ATF2, FBXO11, LSM14A, SETD7, NR1D2, ITGA1, ARHGAP21, CXorf38, ZFC3H1, POGZ, SLC35A3, ZNF84, BRWD3, GPBP1, SPARCL1, CLASP2, APBB2, CSDE1, RESF1, FCHO2, MPHOSPH8, CCDC50, KIF16B, RPS6KB1, CEP135,
CELF2, PIKFYVE, HP1BP3, FYRD1, SRSF11, RBL2, GIT2, KDM3B, KLHL24, ATG14, GATAD1, ATP8A1, TEAD1, USP4, PCM1, GHR, PPP4R3B, KANSL1L, SECISBP2, NCBP3, RCSD1, ABCA5, ALPK1, INPP4A, ETV3,
ALG13, ARHGEF6, ZNF280D, CEP95, SERINC1, ZNF160, MBNL1, DDX46, METTL14, RGS22, ZNF507, PHF10, MOB3B, CFLAR, MLLT10, SEC24B, USP12, ARPP19, TASOR, CEP162, KANSL3, RSBN1, PRPF38A, DDR2, SPAG9,
SLC25A30, USP13, ETS1, FHIP2A, FGL2, ELF1, PSIP1, H2AZ2, CASP10, FNIP2, PPP1R9A, PLCB1, ZNF532, SH3BGRL2, GARRE1, WIPF1, EOGT, ARHGAP19, SH3GLB1, BRAF, MYO6, SASH1, HYCC2, SFPQ, IKZF5,
RSRC2, CCDC39, TPR, USPL1, BCL2, F8, MDM4, RABGAP1L, STARD9, SYNRG, PPIG, FLI1, HECW2, OXR1, ERG, KLF8, SHROOM4, SORBS1, LY75, ZNF431, PLEKHH2, ANKRD12, NCOA7, SMC5, KMT2E
